Organism: Homo sapiens
Source: miEAA, NPInter mature

microRNAs (3):
hsa-miR-877-3p, hsa-miR-216a-3p, hsa-miR-193b-3p

microRNA set: PTDSS2
